succinate
Homo sapiens, Harmonizome dataset GeneRIF Biological Term Annotations

Set type: biological term
Association: gene-biological term associations from literature-supported statements describing functions of genes
Measurement: association by literature curation

Genes (29):
- KLK3 (kallikrein related peptidase 3)
- TNFRSF10B (TNF receptor superfamily member 10b)
- VHL (von Hippel-Lindau tumor suppressor)
- FH (fumarate hydratase)
- SDHB (succinate dehydrogenase complex iron sulfur subunit B)
- CTNNB1 (catenin beta 1)
- RET (ret proto-oncogene)
- ME1 (malic enzyme 1)
- TRAP1 (TNF receptor associated protein 1)
- SDHD (succinate dehydrogenase complex subunit D)
- VEGFA (vascular endothelial growth factor A)
- TNFRSF10A (TNF receptor superfamily member 10a)
- MIR210 (microRNA 210)
- IGF1R (insulin like growth factor 1 receptor)
- GSK3B (glycogen synthase kinase 3 beta)
- SUCNR1 (succinate receptor 1)
- PHYHD1 (phytanoyl-CoA dioxygenase domain containing 1)
- CRP (C-reactive protein)
- SDHAF2 (succinate dehydrogenase complex assembly factor 2)
- ADRB2 (adrenoceptor beta 2)
- MB (myoglobin)
- ISCU (iron-sulfur cluster assembly enzyme)
- TP53 (tumor protein p53)
- SDHC (succinate dehydrogenase complex subunit C)
- SDHAF1 (succinate dehydrogenase complex assembly factor 1)
- FGF2 (fibroblast growth factor 2)
- SDHA (succinate dehydrogenase complex flavoprotein subunit A)
- HIF1A (hypoxia inducible factor 1 subunit alpha)
- NF1 (neurofibromin 1)
